Cytosolic glycine-tcc transfer rnas (TRNA-C-GLY-TCC)
Drosophila melanogaster, FlyBase gene groups

Identifier: FBgg0000429
Parent terms: subgroup of Cytosolic glycine transfer rnas (TRNA-C-GLY)

Members (6):
tRNA:Gly-TCC-1-1, tRNA:Gly-TCC-1-2, tRNA:Gly-TCC-1-3, tRNA:Gly-TCC-1-4, tRNA:Gly-TCC-2-1, tRNA:Gly-TCC-2-2
